Organism: Xenopus laevis
Source: Alliance of Genome Resources disease annotations
Evidence codes: IEA electronic annotation

Associated genes (2):
- tnfsf11.L (TNF superfamily member 11 L homeolog): implicated via orthology, IEA based on TNFSF11 (Hsa)
- tnfsf11.S (TNF superfamily member 11 S homeolog): implicated via orthology, IEA based on TNFSF11 (Hsa)

Disease: autosomal recessive osteopetrosis 2
An osteopetrosis characterized by autosomal recessive inheritance that has material basis in homozygous mutation in the TNFSF11 gene on chromosome 13q14.
Identifier: DOID:0110943
Synonyms: mild autosomal recessive form of osteopetrosis; OPTB2; osteoclast-poor osteopetrosis; osteopetrosis, mild autosomal recessive form; TNFSF11-RELATED CONDITION
Parent terms: is a autosomal recessive disease; is a osteopetrosis
